Organism: Mus musculus
Source: Alliance of Genome Resources disease annotations
Evidence codes: IEA electronic annotation; TAS traceable author statement

Associated genes (1):
- Pnkd: implicated, TAS (Tg(Pnkd*A7V*A9V,-DsRed)704Ljp) PMID:22214848; TAS (Tg(Pnkd*A7V*A9V,-DsRed)671Ljp) PMID:22214848 | implicated via orthology, IEA based on PNKD (Hsa)

Disease: paroxysmal nonkinesigenic dyskinesia 1
A dystonia that is characterized by attacks of dystonic or choreathetotic movements precipitated by stress, fatigue, coffee or alcohol intake or menstruation, and has material basis in autosomal dominant inheritance of heterozygous mutation in the PNKD metallo-beta-lactamase domain containing gene on chromosome 2q35.
Identifier: DOID:0090049
Synonyms: Dystonia 8; DYT8; familial paroxysmal choreoathetosis; Familial Paroxysmal Nonkinesigenic Dyskinesia; FPD1; Mount-Reback syndrome
Parent terms: is a autosomal dominant disease; is a choreatic disease; is a dystonia
